negative regulation of JUN kinase activity
Drosophila melanogaster, Gene Ontology annotations

Any process that stops, prevents, or reduces the frequency, rate or extent of JUN kinase activity.

Identifier: GO:0043508
Synonyms: down regulation of JNK activity; down-regulation of JNK activity; downregulation of JNK activity; negative regulation of JUNK activity
Parent terms: is a negative regulation of MAP kinase activity; is a regulation of JUN kinase activity; is a negative regulation of JNK cascade
Aspect: biological process
Evidence codes: IMP mutant phenotype

Genes annotated directly (1):
- PXo (P[[i]]-sensitive XPR1 orthologue): involved in, IMP PMID:37138087
